Organism: Homo sapiens
Source: Enrichr library Rummagene transcription factors
Set type: gene sets mined from supplementary tables of open-access papers
Resource: https://rummagene.com/

Genes (24):
BBC3, BTLA, CACNA1C, CHSY3, CLEC12A, FAS, FCHO1, FCRL2, GNA15, GPR84, HUS1B, KIF21B, LAMP5, MSC, MSRB3, MYH9, MYO1F, NCF4, NRP2, RAB33A, RBM46, SAMHD1, SEL1L3, SLC24A3

Gene list: PMC10363146-41598 2023 38681 MOESM1 ESM.pdf-336-SPI1 SPI1
Study: PMC10363146
